IKBKE (Homo sapiens): relations recorded in curated interaction databases

IKBKE interacts with ACLY (IntAct/BioGRID) [PMID 17353931]; ACOT13 (IntAct) [PMID 17353931]; ACP1 (IntAct) [PMID 17353931]; ACTG1 (IntAct) [PMID 14743216]; ADSS2 (IntAct) [PMID 17353931]; AIMP1 (IntAct) [PMID 17353931]; AK2 (IntAct) [PMID 17353931]; AKR1B1 (IntAct) [PMID 17353931]; ANKHD1 (HPRD) [PMID 14743216]; ANXA2 (IntAct) [PMID 17353931]; AP1S1 (IntAct) [PMID 17353931]; APPBP2 (IntAct/BioGRID) [PMID 25852190]; APRT (IntAct) [PMID 17353931]; ARMT1 (IntAct) [PMID 17353931]; ASNS (IntAct) [PMID 17353931]; ATIC (IntAct/BioGRID) [PMID 17353931]; ATP5PB (IntAct) [PMID 17353931]; ATP5PO (IntAct) [PMID 17353931]; AZI2 (IntAct/BioGRID) [PMID 17568778, 21903422, 21931555]; BAG2 (IntAct) [PMID 25036637]; BAG6 (IntAct/BioGRID) [PMID 32707033]; BCAP31 (IntAct) [PMID 17353931]; BCL10 (BioGRID) [PMID 35099607]; BIRC2 (BioGRID) [PMID 23453969]; BIRC3 (BioGRID) [PMID 23453969].
IKBKE interacts with BPNT1 (IntAct) [PMID 17353931]; BTF3 (IntAct) [PMID 17353931]; C11orf58 (IntAct) [PMID 17353931]; CACYBP (IntAct) [PMID 17353931]; CALCOCO2 (BioGRID) [PMID 19820708]; CALM2 (IntAct) [PMID 14743216, 17353931]; CAPZA1 (IntAct) [PMID 17353931]; CAPZB (IntAct) [PMID 17353931]; CASP7 (IntAct) [PMID 17353931]; CBR1 (IntAct) [PMID 17353931]; CCAR2 (IntAct) [PMID 17353931]; CCT2 (IntAct/BioGRID) [PMID 25852190]; CCT3 (IntAct/BioGRID) [PMID 25852190]; CCT4 (IntAct/BioGRID) [PMID 25852190]; CCT5 (IntAct/BioGRID) [PMID 14743216, 25852190]; CCT6A (IntAct/BioGRID) [PMID 25852190]; CCT8 (IntAct/BioGRID) [PMID 25852190]; CD209 (BioGRID) [PMID 24867235]; CDC37 (IntAct/DIP/BioGRID/HPRD) [PMID 14743216, 17353931, 21903422, 25036637]; CDKN2A (IntAct) [PMID 17353931]; CEBPB (IntAct) [PMID 27577074]; CHUK (BioGRID/HPRD) [PMID 9914500, 14743216]; CISD2 (IntAct) [PMID 17353931]; CKMT1A (IntAct) [PMID 17353931]; CKMT1B (IntAct) [PMID 17353931].
IKBKE interacts with CLIC1 (IntAct) [PMID 17353931]; CLTC (IntAct/BioGRID) [PMID 14743216, 17353931]; CNPY2 (IntAct) [PMID 17353931]; COPS2 (IntAct) [PMID 17353931]; CORO1B (IntAct/BioGRID) [PMID 30021884]; COTL1 (IntAct) [PMID 17353931]; COX4I1 (IntAct) [PMID 17353931]; CPSF6 (IntAct) [PMID 17353931]; CRYZ (IntAct) [PMID 17353931]; CSTF3 (IntAct) [PMID 17353931]; CTPS1 (IntAct) [PMID 17353931]; CUL1 (HPRD) [PMID 14743216]; CYCS (IntAct) [PMID 17353931]; CYLD (IntAct/BioGRID/HPRD) [PMID 18636086, 23453969, 29755980]; CYRIB (IntAct) [PMID 17353931]; DAD1 (IntAct) [PMID 17353931]; DCTN2 (IntAct) [PMID 17353931]; DDT (IntAct) [PMID 17353931]; DDX21 (IntAct) [PMID 17353931]; DDX3X (IntAct/BioGRID) [PMID 18636090, 20657822, 27980081]; DDX5 (IntAct) [PMID 17353931]; DLST (IntAct) [PMID 17353931]; DNAJB1 (IntAct) [PMID 17353931]; DSP (IntAct) [PMID 14743216]; DSTN (IntAct) [PMID 17353931].
IKBKE interacts with DSTYK (IntAct/BioGRID) [PMID 17353931]; ECHS1 (IntAct) [PMID 17353931]; EEF1B2 (IntAct) [PMID 17353931]; EEF1D (IntAct) [PMID 17353931]; EIF2S3 (IntAct) [PMID 17353931]; EIF3A (IntAct) [PMID 17353931]; EIF3D (IntAct) [PMID 17353931]; EIF3M (IntAct) [PMID 17353931]; EIF4B (BioGRID) [PMID 32298923]; EIF4G1 (IntAct) [PMID 17353931]; EIF4H (IntAct) [PMID 17353931]; EIF5 (IntAct) [PMID 17353931]; EMC3 (IntAct) [PMID 17353931]; EPRS1 (IntAct/BioGRID) [PMID 17353931]; ERG28 (IntAct) [PMID 17353931]; ERP29 (IntAct) [PMID 17353931]; ESR1 (BioGRID) [PMID 26186972]; ETF1 (IntAct) [PMID 17353931]; ETFA (IntAct) [PMID 17353931]; ETFB (IntAct) [PMID 17353931]; EZR (IntAct) [PMID 17353931]; FABP5 (IntAct) [PMID 17353931]; FAM162A (IntAct) [PMID 17353931]; FBXW11 (HPRD) [PMID 14743216]; FH (IntAct) [PMID 17353931].
IKBKE interacts with FHL1 (IntAct) [PMID 17353931]; FKBP5 (IntAct/DIP/BioGRID/HPRD) [PMID 14743216]; G3BP1 (IntAct) [PMID 17353931]; GARS1 (IntAct) [PMID 17353931]; GLO1 (IntAct) [PMID 17353931]; GLOD4 (IntAct) [PMID 17353931]; GLRX3 (IntAct) [PMID 17353931]; GMFB (IntAct) [PMID 17353931]; GMPS (IntAct) [PMID 17353931]; GNB2 (IntAct) [PMID 17353931]; GRB2 (IntAct) [PMID 17353931]; GSPT1 (IntAct) [PMID 17353931]; H2BC10 (IntAct) [PMID 17353931]; H2BC4 (IntAct) [PMID 17353931]; H2BC6 (IntAct) [PMID 17353931]; H2BC7 (IntAct) [PMID 17353931]; H2BC8 (IntAct) [PMID 17353931]; HADHA (IntAct) [PMID 17353931]; HDAC2 (IntAct) [PMID 17353931]; HMGCS1 (IntAct) [PMID 17353931]; HNRNPC (IntAct) [PMID 17353931]; HNRNPH1 (IntAct) [PMID 14743216]; HNRNPM (IntAct) [PMID 17353931]; HPRT1 (IntAct) [PMID 17353931]; HSDL2 (IntAct) [PMID 17353931].
IKBKE interacts with HSP90AA1 (IntAct/DIP/BioGRID/HPRD) [PMID 14743216, 22939624]; HSP90AB1 (IntAct/HPRD) [PMID 14743216, 22939624]; HSPA8 (IntAct/BioGRID) [PMID 14743216, 33961781]; HSPA9 (IntAct) [PMID 14743216]; HSPE1 (IntAct) [PMID 17353931]; HYOU1 (IntAct/BioGRID) [PMID 17353931]; IFIH1 (IntAct/DIP) [PMID 17600090]; IFIT3 (BioGRID) [PMID 21813773]; IGF2BP1 (IntAct) [PMID 17353931]; IKBKB (BioGRID) [PMID 9914500, 23453969]; IKBKG (BioGRID) [PMID 17468758, 23453969, 35289316]; IMPDH2 (IntAct/BioGRID) [PMID 17353931]; IRF3 (IntAct/BioGRID/HPRD) [PMID 12692549, 18636086, 19153231, 19380580, 22072751, 27622505 and 2 more]; IRF5 (HPRD) [PMID 15695821]; IRF7 (IntAct/BioGRID) [PMID 19153231, 34079066]; ISYNA1 (IntAct) [PMID 17353931]; KARS1 (IntAct) [PMID 17353931]; KIF11 (IntAct) [PMID 14743216]; KIF5B (IntAct) [PMID 17353931]; KTN1 (IntAct/DIP/BioGRID/HPRD) [PMID 14743216]; LAGE3 (IntAct) [PMID 17353931]; LARS1 (BioGRID) [PMID 17353931]; LCP1 (BioGRID) [PMID 33961781]; LGALS3BP (IntAct) [PMID 14743216]; LRPPRC (IntAct/BioGRID) [PMID 17353931].
IKBKE interacts with LRRC10B (BioGRID) [PMID 32298923]; LRRC59 (IntAct) [PMID 17353931]; LSM12 (IntAct) [PMID 17353931]; LTA4H (IntAct) [PMID 17353931]; LYPLA1 (IntAct) [PMID 17353931]; MAD2L1 (IntAct) [PMID 17353931]; MAFB (IntAct/BioGRID) [PMID 20581830]; MANF (IntAct) [PMID 17353931]; MAP4K1 (BioGRID) [PMID 34908452]; MAPRE1 (IntAct) [PMID 17353931]; MAT2A (IntAct) [PMID 17353931]; MAVS (IntAct/BioGRID/HPRD) [PMID 16177806, 18636086, 19153231, 19380491, 21200404, 21903422 and 6 more]; MBP (BioGRID) [PMID 17599067]; MCM2 (IntAct) [PMID 17353931]; MIF (IntAct) [PMID 17353931]; MIX23 (IntAct) [PMID 17353931]; MLEC (IntAct) [PMID 17353931]; MRPL12 (IntAct) [PMID 17353931]; MRPL14 (IntAct) [PMID 17353931]; MRPS14 (IntAct) [PMID 17353931]; MSN (IntAct) [PMID 17353931]; MTHFD1L (IntAct/BioGRID) [PMID 32707033]; MTPN (IntAct) [PMID 17353931]; MTX2 (HPRD) [PMID 14743216]; MYD88 (BioGRID) [PMID 23453969].
IKBKE interacts with MYH10 (IntAct/BioGRID) [PMID 14743216, 17353931]; MYH9 (IntAct) [PMID 14743216]; MYL12A (IntAct) [PMID 14743216, 17353931]; MYL6 (IntAct) [PMID 14743216, 17353931]; MYO6 (IntAct) [PMID 14743216]; MZT2B (IntAct) [PMID 17353931]; NAA10 (IntAct) [PMID 17353931]; NAA15 (IntAct) [PMID 17353931]; NAA20 (IntAct) [PMID 17353931]; NAP1L1 (IntAct) [PMID 17353931]; NAPA (IntAct) [PMID 17353931]; NARS1 (IntAct) [PMID 17353931]; NASP (IntAct) [PMID 17353931]; NCBP2 (IntAct) [PMID 17353931]; NCDN (IntAct) [PMID 17353931]; NFKB2 (HPRD) [PMID 14743216]; NFKBIA (BioGRID/HPRD) [PMID 10421793, 19380580, 20449947]; NMRAL1 (BioGRID) [PMID 24763515]; NPC2 (HPRD) [PMID 14560022]; NPM1 (IntAct) [PMID 17353931]; NTMT1 (IntAct) [PMID 17353931]; NUDT21 (IntAct) [PMID 14743216]; NUDT5 (IntAct) [PMID 17353931]; NUMB (BioGRID) [PMID 36736316]; OTUB1 (IntAct) [PMID 17353931].
IKBKE interacts with PA2G4 (IntAct) [PMID 17353931]; PABPC1 (IntAct/BioGRID) [PMID 17353931]; PABPC4 (IntAct) [PMID 17353931]; PAK1 (IntAct) [PMID 17353931]; PARP1 (IntAct) [PMID 17353931]; PCBP1 (IntAct) [PMID 17353931]; PCMT1 (IntAct) [PMID 17353931]; PCNA (IntAct) [PMID 17353931]; PDCD5 (IntAct) [PMID 17353931]; PDCD6IP (IntAct) [PMID 17353931]; PDHB (IntAct) [PMID 17353931]; PDIA4 (IntAct) [PMID 17353931]; PDIA6 (IntAct/BioGRID) [PMID 17353931]; PDXK (IntAct) [PMID 17353931]; PFAS (IntAct) [PMID 17353931]; PFDN1 (IntAct) [PMID 17353931]; PFDN2 (IntAct) [PMID 17353931]; PFDN5 (IntAct) [PMID 17353931]; PFKL (IntAct) [PMID 14743216]; PGD (IntAct) [PMID 17353931]; PGRMC1 (IntAct) [PMID 17353931]; PGRMC2 (IntAct) [PMID 17353931]; PHB2 (IntAct) [PMID 17353931]; PHKA2 (BioGRID) [PMID 14743216]; PITPNB (IntAct) [PMID 17353931].
IKBKE interacts with PKM (IntAct) [PMID 24606918]; PLOD3 (BioGRID) [PMID 36736316]; PLP2 (IntAct) [PMID 17353931]; PLS3 (IntAct/BioGRID) [PMID 17353931]; PML (BioGRID) [PMID 20188669]; PNP (IntAct) [PMID 17353931]; POLR2H (IntAct) [PMID 17353931]; PPIB (IntAct) [PMID 17353931]; PPP2CB (IntAct) [PMID 17353931]; PPP2R1A (IntAct/BioGRID) [PMID 17353931]; PPP4C (IntAct) [PMID 17353931]; PPP6C (HPRD) [PMID 14743216]; PPP6R1 (HPRD) [PMID 14743216]; PPP6R3 (BioGRID) [PMID 36736316]; PRDX5 (IntAct) [PMID 17353931]; PRKCSH (IntAct) [PMID 17353931]; PRPF19 (IntAct) [PMID 17353931]; PSMA1 (IntAct) [PMID 17353931]; PSMA2 (IntAct) [PMID 17353931]; PSMA6 (IntAct) [PMID 17353931]; PSMA7 (IntAct/BioGRID) [PMID 17353931]; PSMB1 (IntAct/BioGRID) [PMID 17353931, 30682859]; PSMB3 (IntAct) [PMID 17353931]; PSMB4 (IntAct) [PMID 17353931]; PSMB6 (IntAct) [PMID 17353931].
IKBKE interacts with PSMC2 (IntAct) [PMID 17353931]; PSMC4 (IntAct) [PMID 17353931]; PSMC6 (IntAct) [PMID 17353931]; PSMD1 (IntAct) [PMID 17353931]; PSMD12 (IntAct) [PMID 17353931]; PSMD14 (IntAct/BioGRID) [PMID 17353931, 32476569]; PSMD2 (IntAct) [PMID 17353931]; PSMD3 (IntAct) [PMID 17353931]; PSMD6 (IntAct) [PMID 17353931]; PSMD7 (IntAct) [PMID 17353931]; PSME2 (IntAct) [PMID 17353931]; PSME3 (IntAct) [PMID 17353931]; PTGES3 (IntAct) [PMID 17353931]; PTRH2 (IntAct) [PMID 17353931]; QARS1 (IntAct) [PMID 17353931]; RAB11A (IntAct) [PMID 17353931]; RAB14 (IntAct) [PMID 17353931]; RAB21 (IntAct) [PMID 17353931]; RAB5A (IntAct) [PMID 17353931]; RAB5C (IntAct) [PMID 17353931]; RAB7A (IntAct) [PMID 17353931]; RANBP1 (IntAct) [PMID 17353931]; RARS1 (IntAct) [PMID 17353931]; RBBP7 (IntAct) [PMID 17353931]; RBM8A (IntAct) [PMID 17353931].
IKBKE interacts with RDX (IntAct) [PMID 17353931]; REL (HPRD) [PMID 14743216]; RELA (BioGRID/HPRD) [PMID 14743216, 15489227]; RHOC (IntAct) [PMID 17353931]; RIGI (BioGRID) [PMID 23950712]; RIPK1 (BioGRID) [PMID 30420664]; RNF11 (BioGRID) [PMID 23308279]; ROCK2 (IntAct/BioGRID) [PMID 17353931]; RPL18A (IntAct) [PMID 17353931]; RPL22 (IntAct) [PMID 17353931]; RPL23A (IntAct) [PMID 17353931]; RPL3 (IntAct) [PMID 17353931]; RPL31 (IntAct) [PMID 17353931]; RPL32 (IntAct) [PMID 17353931]; RPL36 (IntAct) [PMID 17353931]; RPN1 (IntAct) [PMID 17353931]; RPP14 (HPRD) [PMID 14743216]; RPS11 (IntAct) [PMID 17353931]; RPS14 (IntAct) [PMID 17353931]; RPS16 (IntAct) [PMID 17353931]; RPS19 (IntAct) [PMID 17353931]; RPS3A (IntAct) [PMID 17353931]; RPS9 (IntAct) [PMID 17353931]; RRM1 (IntAct) [PMID 17353931]; RUVBL1 (IntAct) [PMID 14743216, 17353931].
IKBKE interacts with RUVBL2 (IntAct/BioGRID) [PMID 17353931]; SAE1 (IntAct) [PMID 17353931]; SAR1A (IntAct) [PMID 17353931]; SBDS (IntAct) [PMID 17353931]; SDHA (IntAct) [PMID 17353931]; SDHB (IntAct) [PMID 17353931]; SEC22B (IntAct) [PMID 17353931]; SEC23B (IntAct) [PMID 17353931]; SEPTIN2 (IntAct) [PMID 17353931]; SERBP1 (IntAct) [PMID 17353931]; SET (IntAct) [PMID 17353931]; SF3A1 (IntAct) [PMID 17353931]; SF3B1 (IntAct) [PMID 17353931]; SF3B6 (IntAct) [PMID 17353931]; SFN (IntAct) [PMID 36931259]; SFXN1 (IntAct) [PMID 17353931]; SGTA (IntAct) [PMID 17353931]; SHMT2 (IntAct) [PMID 17353931]; SIKE1 (HPRD) [PMID 16281057]; SKP1 (HPRD) [PMID 14743216]; SLK (IntAct) [PMID 17353931]; SMARCA4 (IntAct) [PMID 17353931]; SMARCC1 (IntAct) [PMID 17353931]; SMC4 (IntAct) [PMID 17353931]; SNAI1 (BioGRID) [PMID 34741724].
IKBKE interacts with SND1 (IntAct/BioGRID) [PMID 17353931]; SNRNP200 (IntAct) [PMID 17353931]; SNRPA1 (IntAct) [PMID 17353931]; SNRPB2 (IntAct) [PMID 17353931]; SNX3 (IntAct) [PMID 17353931]; SOD2 (IntAct) [PMID 17353931]; SPTAN1 (IntAct) [PMID 14743216]; SPTBN1 (IntAct) [PMID 14743216]; SRM (IntAct) [PMID 17353931]; SRP14 (IntAct) [PMID 17353931]; SSB (IntAct) [PMID 17353931]; SSR1 (IntAct) [PMID 17353931]; ST13 (IntAct) [PMID 17353931]; STING1 (IntAct/DIP/BioGRID) [PMID 19433799, 22312431, 28346439]; STIP1 (IntAct) [PMID 17353931]; STK16 (IntAct) [PMID 17353931]; STRAP (IntAct) [PMID 17353931]; SUMO1 (IntAct) [PMID 21212807]; SYNCRIP (IntAct) [PMID 17353931]; TAGLN2 (IntAct) [PMID 17353931]; TALDO1 (IntAct) [PMID 17353931]; TANK (BIND/IntAct/BioGRID/HPRD) [PMID 10759890, 12133833, 17568778, 17823124, 21212807, 21931555 and 3 more]; TARS1 (IntAct) [PMID 17353931]; TAX1BP1 (BioGRID) [PMID 21885437]; TBCA (IntAct) [PMID 17353931].
IKBKE interacts with TBK1 (IntAct/BioGRID/HPRD) [PMID 17599067, 18636086, 21903422, 24335286, 25939384, 29251827 and 4 more]; TBKBP1 (IntAct/BioGRID) [PMID 17568778, 21903422, 21931555, 36736316]; TBR1 (IntAct) [PMID 17353931]; TCP1 (IntAct/BioGRID) [PMID 25852190]; TFAM (IntAct) [PMID 17353931]; TFRC (IntAct) [PMID 14743216]; THOP1 (IntAct) [PMID 17353931]; TICAM1 (HPRD) [PMID 12692549]; TKFC (DIP) [PMID 17600090]; TKT (IntAct) [PMID 17353931]; TMED9 (IntAct) [PMID 17353931]; TMEM33 (IntAct) [PMID 17353931]; TNF (BioGRID) [PMID 27307491, 30420664, 35941131]; TNFAIP3 (BioGRID) [PMID 15661910, 21885437]; TNFRSF1A (BioGRID) [PMID 30420664]; TNIP1 (BioGRID) [PMID 21885437]; TOMM34 (IntAct) [PMID 17353931]; TOPORS (BioGRID) [PMID 20188669]; TPD52 (IntAct) [PMID 17353931]; TPD52L2 (IntAct) [PMID 17353931]; TPM3 (IntAct) [PMID 14743216, 17353931]; TPT1 (IntAct) [PMID 17353931]; TRAF2 (IntAct/BioGRID) [PMID 14743216, 20449947, 23007157, 23453969, 25852190, 29125880 and 2 more]; TRAF3 (IntAct/BioGRID) [PMID 19380580, 22079989, 23308279, 24763515, 26519536, 27980081 and 4 more]; TRAF3IP2 (BioGRID) [PMID 22851696, 23066157].
IKBKE interacts with TRAF6 (BioGRID) [PMID 29125880]; TRIM27 (BioGRID) [PMID 16393995]; TRIM28 (IntAct) [PMID 17353931]; TRIM6 (BioGRID) [PMID 24882218]; TRMT112 (IntAct) [PMID 17353931]; TSN (IntAct) [PMID 17353931]; TSNAX (IntAct) [PMID 17353931]; TTLL12 (IntAct) [PMID 17353931]; TUBA3C (IntAct) [PMID 14743216]; TUBA3D (IntAct) [PMID 14743216]; TUBB (IntAct) [PMID 14743216]; TUBB4A (IntAct) [PMID 14743216]; TWF1 (IntAct) [PMID 17353931]; UBA2 (IntAct) [PMID 17353931]; UBC (IntAct/BioGRID) [PMID 18636086, 19380491, 24882218, 27622505]; UBE2I (IntAct) [PMID 17353931]; UBE2K (IntAct) [PMID 17353931]; UBE2M (IntAct) [PMID 17353931]; UBE2N (IntAct) [PMID 17353931]; UBE2V1 (IntAct) [PMID 17353931]; UCHL1 (IntAct) [PMID 17353931, 32814053]; UGGT1 (IntAct) [PMID 17353931]; UQCC2 (IntAct) [PMID 17353931]; VAMP1 (IntAct/BioGRID) [PMID 30021884]; VAMP3 (IntAct) [PMID 17353931].
IKBKE interacts with VCP (IntAct/BioGRID) [PMID 17353931]; VDAC1 (IntAct) [PMID 17353931]; VDAC3 (IntAct) [PMID 17353931]; VMA21 (IntAct) [PMID 17353931]; WDR82 (BioGRID) [PMID 26519536]; XIAP (BioGRID) [PMID 22072751]; XPO5 (IntAct) [PMID 17353931]; YAP1 (BioGRID) [PMID 28346439]; YARS1 (IntAct) [PMID 17353931]; YPEL5 (BioGRID) [PMID 27705791]; YWHAE (IntAct) [PMID 36931259]; YWHAH (BioGRID) [PMID 36736316]; ZC3H12A (BioGRID) [PMID 29920243]; ZC3H15 (IntAct) [PMID 17353931].
IKBKE is in a complex with ANKRD28 (CORUM) [PMID 14743216]; AZI2 (IntAct) [PMID 14681455, 17142768, 21931631, 23395801]; BTRC (CORUM) [PMID 14743216]; CDC37 (CORUM) [PMID 14743216]; CHUK (CORUM) [PMID 14743216]; CUL1 (CORUM) [PMID 14743216]; FKBP5 (CORUM) [PMID 14743216]; HSP90AA1 (CORUM) [PMID 14743216]; HSP90AB1 (CORUM) [PMID 14743216]; KTN1 (CORUM) [PMID 14743216]; NFKB2 (CORUM) [PMID 14743216]; PPP6C (CORUM) [PMID 14743216]; PPP6R1 (CORUM) [PMID 14743216]; PPP6R2 (CORUM) [PMID 14743216]; REL (CORUM) [PMID 14743216]; RELA (CORUM) [PMID 14743216]; SKP1 (CORUM) [PMID 14743216]; TANK (IntAct) [PMID 14681455, 17142768, 21931631, 23395801]; TBK1 (IntAct) [PMID 14681455, 17142768, 21931631, 23395801]; TBKBP1 (IntAct) [PMID 14681455, 17142768, 21931631, 23395801].